Organism: Rattus norvegicus
Source: Alliance of Genome Resources disease annotations
Evidence codes: IEA electronic annotation

Associated genes (1):
- Mybpc1 (myosin binding protein C1): implicated via orthology, IEA based on MYBPC1 (Hsa)

Disease: lethal congenital contracture syndrome 4
A lethal congenital contracture syndrome that has material basis in homozygous mutation in the MYBPC1 gene on chromosome 12q23.
Identifier: DOID:0060654
Synonyms: LCCS4
Parent terms: is a lethal congenital contracture syndrome
